# small-subunit processome

Organism: Saccharomyces cerevisiae S288C
Source: Gene Ontology annotations
Aspect: cellular component
Evidence codes: IBA biological aspect of ancestor; IDA direct assay; IEA electronic annotation; IMP mutant phenotype; IPI physical interaction

A large ribonucleoprotein complex that is an early preribosomal complex. In S. cerevisiae, it has a size of 80S and consists of the 35S pre-rRNA, early-associating ribosomal proteins most of which are part of the small ribosomal subunit, the U3 snoRNA and associated proteins.

Genes annotated directly (65):
- BFR2 (rRNA-processing protein BFR2): part of, IMP PMID:24357410; IBA
- BMS1 (GTPase BMS1): part of, IPI PMID:27980088; IBA; IEA
- BUD21 (Bud21p): part of, IDA PMID:12068309; IPI PMID:27980088
- DIP2 (snoRNA-binding rRNA-processing protein DIP2): part of, IDA PMID:12068309; IPI PMID:27980088; IBA; IEA
- ECM16 (ATP-dependent RNA helicase ECM16): part of, IDA PMID:12068309; IPI PMID:27980088
- EMG1 (18S rRNA pseudouridine methyltransferase): part of, IDA PMID:15590835; IPI PMID:27980088; IBA
- ENP1 (snoRNA-binding rRNA-processing protein ENP1): part of, IPI PMID:27980088
- ENP2 (ribosome biosynthesis protein ENP2): part of, IMP PMID:24357410; IPI PMID:27980088; IBA
- FAF1 (Faf1p): part of, IPI PMID:27980088
- FCF1 (rRNA-processing protein FCF1): part of, IDA PMID:16769905; IPI with MPP10 PMID:16769905; IPI PMID:27980088; IEA; 1 more
- FCF2 (Fcf2p): part of, IPI PMID:27980088
- HCA4 (RNA-dependent ATPase HCA4): part of, IMP PMID:24357410
- HMO1 (Hmo1p): part of, IDA PMID:22553361
- IMP3 (snoRNA-binding rRNA-processing protein IMP3): part of, IDA PMID:12068309; IMP PMID:12242301; IPI PMID:27980088; IBA
- IMP4 (snoRNA-binding rRNA-processing protein IMP4): part of, IDA PMID:12068309; IDA PMID:12242301; IPI PMID:27980088; IBA; 1 more
- KRE33 (ribosome biosynthesis protein KRE33): part of, IPI PMID:27980088; IBA
- KRR1 (ribosome biosynthesis protein KRR1): part of, IDA PMID:15590835; IPI PMID:27980088; IBA
- LCP5 (small subunit rRNA maturation protein LCP5): part of, IPI PMID:27980088; IBA
- MPP10 (rRNA-processing protein MPP10): part of, IDA PMID:12068309; IMP PMID:12242301; IPI PMID:27980088; IBA
- NAN1 (Nan1p): part of, IDA PMID:12068309; IPI PMID:27980088; IEA
- NOC4 (ribosome biosynthesis protein NOC4): part of, IDA PMID:15590835; IPI PMID:27980088; IBA
- NOP1 (rRNA methyltransferase NOP1): part of, IDA PMID:12068309; IPI PMID:27980088; IBA; IEA
- NOP14 (snoRNA-binding rRNA-processing protein NOP14): part of, IDA PMID:12068309; IPI PMID:27980088; IEA; IBA
- NOP56 (snoRNP complex protein NOP56): part of, IDA PMID:12068309; IPI PMID:27980088; IEA; IBA
- NOP58 (RNA-processing protein NOP58): part of, IDA PMID:12068309; IPI PMID:27980088; IEA; IBA
- PNO1 (Pno1p): part of, IPI PMID:27980088
- PWP2 (snoRNA-binding rRNA-processing protein PWP2): part of, IDA PMID:12068309; IPI PMID:27980088; IBA; IEA
- RCL1 (rRNA-processing endoribonuclease): part of, IPI PMID:27980088; IBA
- RPS13 (40S ribosomal protein uS15 RPS13): part of, IBA
- RPS14A (40S ribosomal protein uS11 RPS14A): part of, IDA PMID:15590835; IEA
- RPS14B (40S ribosomal protein uS11 RPS14B): part of, IDA PMID:15590835; IEA
- RPS2 (40S ribosomal protein uS5 RPS2): part of, IDA PMID:15590835
- RPS6A (40S ribosomal protein eS6 RPS6A): part of, IDA PMID:15590835; IEA
- RPS6B (40S ribosomal protein eS6 RPS6B): part of, IDA PMID:15590835; IEA
- RPS7A (40S ribosomal protein eS7 RPS7A): part of, IDA PMID:15590835; IBA
- RPS7B (40S ribosomal protein eS7 RPS7B): part of, IDA PMID:15590835; IBA
- RPS9A (40S ribosomal protein uS4 RPS9A): part of, IDA PMID:15590835; IEA
- RPS9B (40S ribosomal protein uS4 RPS9B): part of, IDA PMID:15590835; IEA
- RRP5 (Rrp5p): part of, IDA PMID:12068309; IPI PMID:27980088; IBA
- RRP7 (Rrp7p): part of, IPI PMID:27980088
- RRP9 (ribosomal RNA-processing protein RRP9): part of, IDA PMID:12068309; IPI PMID:27980088; IBA
- SAS10 (rRNA-processing protein SAS10): part of, IDA PMID:12068309; IPI PMID:27980088; IBA
- SNR17A (ncRNA): part of, IDA PMID:12068309
- SNR17B (ncRNA): part of, IDA PMID:12068309
- SNU13 (RNA binding protein SNU13): part of, IDA PMID:12068309; IPI PMID:27980088; IBA
- SOF1 (rRNA-processing protein SOF1): part of, IDA PMID:12068309; IPI PMID:27980088; IBA
- UTP10 (snoRNA-binding rRNA-processing protein UTP10): part of, IDA PMID:12068309; IPI PMID:27980088; IBA
- UTP11 (rRNA-processing protein UTP11): part of, IDA PMID:12068309; IPI PMID:27980088; IEA; IBA
- UTP13 (U3 snoRNA-associated protein UTP13): part of, IDA PMID:12068309; IPI PMID:27980088; IEA
- UTP14 (Utp14p): part of, IDA PMID:12068309; IPI PMID:27980088; IEA; IBA
- UTP15 (snoRNA-binding rRNA-processing protein UTP15): part of, IDA PMID:12068309; IPI PMID:27980088
- UTP18 (Utp18p): part of, IDA PMID:15590835; IPI PMID:27980088; IBA
- UTP20 (Utp20p): part of, IDA PMID:15590835; IPI PMID:27980088; IBA
- UTP21 (rRNA-processing protein UTP21): part of, IDA PMID:15590835; IPI PMID:27980088; IEA; IBA
- UTP22 (rRNA-processing protein UTP22): part of, IDA PMID:15590835; IPI PMID:27980088; IBA
- UTP23 (rRNA-binding ribosome biosynthesis protein UTP23): part of, IDA PMID:16769905; IPI with MPP10 PMID:16769905; IEA; IBA
- UTP25 (rRNA-binding ribosome biosynthesis protein UTP25): part of, IPI with SAS10 PMID:20528918; IPI with MPP10 PMID:20528918; IDA PMID:20884785; IBA
- UTP30 (Utp30p): part of, IPI PMID:27980088
- UTP4 (small subunit rRNA maturation protein UTP4): part of, IDA PMID:12068309; IPI PMID:27980088; IBA
- UTP5 (Utp5p): part of, IDA PMID:12068309; IPI PMID:27980088; IEA
- UTP6 (snoRNA-binding rRNA-processing protein UTP6): part of, IDA PMID:12068309; IPI PMID:27980088; IBA
- UTP7 (Utp7p): part of, IDA PMID:12068309; IPI PMID:27980088; IBA
- UTP8 (Utp8p): part of, IDA PMID:12068309; IPI PMID:27980088
- UTP9 (Utp9p): part of, IDA PMID:12068309; IPI PMID:27980088
- YMR265C (uncharacterized protein): part of, IBA

Identifier: GO:0032040
Synonyms: small subunit processome; SSU processome
Parent terms: is a preribosome; is a nuclear protein-containing complex; part of nucleolus
